# ovarian endometrial cancer

Organism: Danio rerio
Source: Alliance of Genome Resources disease annotations
Evidence codes: IEA electronic annotation

An ovary epithelial cancer that has material basis in the endometrium and is located in the ovary.

Associated genes (2):
- arhgef10la (Rho guanine nucleotide exchange factor 10 like a): implicated via orthology, IEA based on ARHGEF10L (Hsa)
- arhgef10lb (Rho guanine nucleotide exchange factor 10 like b): implicated via orthology, IEA based on ARHGEF10L (Hsa)

Identifier: DOID:6212
Synonyms: endometrioid neoplasm of ovary; malignant ovarian endometrioid tumor; ovarian endometrioid neoplasm
Parent terms: is a ovary epithelial cancer; is a female reproductive endometrioid cancer
